# low-affinity IgE receptor activity

Organism: Rattus norvegicus
Source: Gene Ontology annotations
Aspect: molecular function
Evidence codes: ISO sequence orthology

Combining with low affinity with an immunoglobulin of the IgE isotype via the Fc region, and transmitting the signal from one side of the membrane to the other to initiate a change in cell activity.

Genes annotated directly (1):
- Fcer2 (Fc epsilon receptor II): enables, ISO

Identifier: GO:0019769
Synonyms: low affinity IgE receptor activity
Parent terms: is a IgE receptor activity
